Organism: Homo sapiens
Source: Enrichr library Rummagene signatures
Set type: gene sets mined from supplementary tables of open-access papers
Resource: https://rummagene.com/

Labelled up (201):
CHI3L1, CDV3, CHMP1B, CD55, SNF8, RAB21, DUSP1, ELL2, SRRM2, S100A9, ARRDC3, NR4A2, NINJ1, HNRNPD, TMED2, RPL13A, ATP1A1, SERPINA1, NOVA1, FGF7, B3GNT7, ID2, ADAMTS1, CLMP, MAP2K2,
AKR1C2, RASSF8, TNFRSF11B, NFKB1, PRKAR1A, ZFP36L1, CD81, IL11, MT-ND4, NFIB, GNAS, AK3, UBE2M, RPL27A, HSD11B1, LAMB3, SRSF9, TSPYL2, CTDSP2, GOLGA4, HDGF, SOCS2, IL6, CXCL3, PPP1R14B,
PAPPA2, INHBA, GNAI2, DYNLL1, MT-ATP8, DYNLT3, STEAP1, MT-ND3, NFKBIZ, SMC5, CYP1B1, QKI, MTHFD2L, APLP2, EIF3B, CXCL5, JUND, NFIL3, PTP4A2, EVA1B, DCN, METRNL, NUCKS1, MT-CO2, CEBPD,
MT-ND1, S100A16, PTGDS, PDE4B, RPS4X, MT-ATP6, PTP4A1, LPAR1, RAPH1, MT-ND5, PDPN, RND3, FN1, ZFAND5, MT-CO1, TNFAIP2, ATP2B1, BRI3, IER3, PLA2G2A, SLC7A2, TNFAIP8, TPM4, TNFAIP6, ABI2,
SERPINE2, TOB1, HEBP2, IER5, YWHAH, MMP3, MMP10, COMP, RELB, FST, BIRC3, RFLNB, CCL20, UBE2H, SNX9, CD82, ICAM1, RPS2, ISG20, KDM6B, COCH, AKR1C1, FOXO3, PDGFRA, SOCS3,
TNIP1, CEBPB, MAN1A1, MT-CO3, AKR1C4, CXCL1, RUNX1, PTGS2, SLPI, FGF2, TAF10, PDK4, MT-ND4L, NRP2, ATF4, STC1, GOLGB1, PNRC1, STEAP1B, LCN2, SAMD4B, CXCL6, SAV1, MT-ND6, UGCG,
MAP4K4, MAST4, APOD, ZFP36L2, CP, PMAIP1, MBD2, OGFRL1, LAMC2, SCGB3A2, YBX3, WTAP, MT-ND2, FGFR1, NAMPT, MT-CYB, SOD2, RPS20, TMX4, PHC2, UBE2Z, MARCKS, CSF1, EPAS1, BCL7C,
PTX3, ACBD3, ODC1, RBMS1, TMSB4X, SERTAD2, SDCBP, SLC39A14, CDKN1A, BMP2, GNB1, UBE2S, NFKBIA, TWIST1, G0S2, CXCL2, AKR1C3, RPS11, SOX9, DSE, LUM, KMT2E, PHLDA2, SMOX, MMP1,
LPP

Gene list: PMC8858629-CTM2-12-e702-s004.xlsx-LC UP-gene
Study: PMC8858629
